posterior (ventral) nucleus
Mus musculus (genes given as human orthologs), Harmonizome dataset Allen Brain Atlas Adult Mouse Brain Tissue Gene Expression Profiles

Set type: tissue
Association: gene-tissue associations by differential expression of gene across tissues
Measurement: gene expression by in situ hybridization

High expression (783):
SLC11A1 PCP4 KDM3B TMEM131 ABCA9 TSPAN14 TAFA4 BOK CHRNB2 SLC35E2B MECP2 IRAG1 BCL2L13 GLRX2 MB21D2 EXTL3 RGS16 RAMP3 GRM1 C11orf87 ADARB2 RORA ZNF804A C1orf159 GPR12
SYT9 LHFPL6 ADARB1 PTPN4 TRIM65 PRKCD MTMR7 TP63 ADGRA1 EHBP1 SYNJ2 PDP1 PTGER3 GGT7 LEF1 NDUFA10 NGF SOCS6 POU5F2 NSMCE2 PEAK1 SCUBE2 TLCD4 ELMO1 NT5DC3
MYO5A AKAP10 POLR1F KRT18 PRKG2 EML3 HAGH PLEKHG1 OLR1 FRYL RHOU NADK2 DPY19L2 FAM110B PALM2AKAP2 MYH13 ERO1B UFL1 SECISBP2L KCNC2 SLC24A2 CACNA1C RAB37 MCU PDZD8
IRF8 POR CHRNA4 NCBP3 OR52B4 GJC1 RRP9 GABRA4 GABBR2 USF1 PTPN3 TFEB VASH2 WRAP73 AFAP1 CLMN CCDC136 RASGEF1B NFKB1 CAPN10 CEND1 CACNB2 LRTM2 SH3D19 MINDY2
OSBPL5 TTC19 ADAMTS15 NOPCHAP1 SPTLC2 CDYL SENP8 RHOB ENAH CPLX1 CADM4 TIAM1 BOD1L1 C16orf96 PPP2R5D RAP1GDS1 RAB4A TMPRSS3 SAMD5 SHISAL1 CENPC TSPAN33 VIPR2 GABRD ABHD12B
HEXIM1 SYCP1 FAM20C INPP5A USP13 PLCB4 ZNF266 CTNND1 NEK1 PRDM6 CWH43 MRPS9 NCAPD3 SETD7 GALNT17 SCAI MGST3 FADS6 ARL5C UBE2U DRD3 CRYBG1 NSMF ACTL9 ZMAT4
DEPDC5 TEKT5 SLC25A37 ATP5F1D STRBP LRRTM1 SLCO1B3 MYO5C PPP4R4 IYD FAR2 NECAP2 CYP46A1 TSPAN9 TASL APBB2 PLEC SHC3 UGT2B17 RBPJL COX7A1 MYO1B GDPD5 MIF4GD IFT57
NCEH1 KLRG2 BMERB1 ORC2 GSS TCF7L1 IER3 BCL2L14 RGS8 ARSA PDCD1 NFE2L3 NUP37 NOL9 IRS2 NCAPH FHDC1 WNK2 CPSF3 SASH1 WFDC9 EML1 SHANK3 SLC10A1 ADAMTS19
TNFRSF11A KLHL11 CDKL5 VANGL1 NTNG1 NR3C1 MEGF9 HOMER2 NDRG4 SERPINA7 RELL1 ZFAND1 DGKI DDAH1 MICAL2 POLR1E PCDHB8 RNASEH2C ACOT13 AMOTL1 UNC5C FRAS1 CHML KHDC4 THSD7A
TTF2 GBA2 PTF1A DLGAP4 NRIP3 NPB KCNQ3 IGF1R SLC1A1 SFMBT2 FGFR4 NIN ATP2A2 DIXDC1 SFTPD ESYT2 SPTAN1 RTTN MLF2 ANKRD34C TSKS PHACTR4 COLGALT2 SLC37A4 SYT7
PPARD SLC25A21 SCN2B MRPL3 TTLL7 PCDHGA11 GTF2IRD1 NUP85 SAFB2 DCLK2 TPGS1 CLPX PALS2 GALNT9 F2R VPS50 C8orf76 ZCCHC7 AP4B1 RHOBTB3 SLC12A8 ACAD11 RBM48 GBE1 GDF11
GCFC2 TRIM36 IL1RAP PCCB FEZ2 KITLG VWC2 ADGRF5 RIMOC1 RORB CACNG5 TBC1D2B VWC2L SIAH1 TSG101 OGFRL1 UNC45A BTBD2 ZDHHC22 RASSF3 COMT CTNNBIP1 DNAI1 RRAS MANBA
TNNT1 INPP4B MRPL51 FLNB P2RX4 ZMYND19 ARV1 PSEN2 NRL EPHA2 TMEM258 ZKSCAN3 TMEM164 AVPI1 KCNJ9 TENT4B AGPAT5 CCK CDAN1 CHST2 PRSS27 GLMN REEP2 TXK CATSPERZ
CLVS1 GCKR B4GALT5 MAP3K5 SERGEF COL6A6 REV1 TXNRD1 CERCAM AGFG1 INPP5D SPON1 IAH1 USP48 FBXO9 LRRN2 RFT1 TTC5 CNKSR3 SLITRK6 HPX TCF7L2 ITGB3 RMI1 HLF
ACKR3 L1CAM TEX26 ZC4H2 IGSF23 GATA5 GABRB2 SPOCK1 RAD54L2 TP53INP2 TIMMDC1 AMN1 ATP11C SDK2 SEMA6A PKD2 PABPC5 CACNA1G SYDE1 ARL14EP CD8B GLRX EPHA8 NCOA1 SERPINE1
PHKA2 GRK3 ATOSB ANGPTL2 NLRP2 ECM1 TDP2 ATP10A CNTN4 PYGM TRMT10C MRPL49 RAB3C OPN3 ADAM11 STAMBP RIMS3 FABP4 CTHRC1 ZNF665 SH2D6 MLEC AXDND1 RAD23A ZFAT
CLEC4M ANAPC7 TM9SF3 MTERF1 PPP1R9B RPGR DESI2 CKAP4 RBFOX1 IL15RA ARID5A ENDOU SPIRE2 PARP1 RELA SACK1G RNF112 AIFM1 CCDC134 ADNP2 SIK3 KCNIP4 RMDN2 MRPS28 AGMO
GZMK PRICKLE1 IQCJ ADAMDEC1 RAB23 ARL3 NIPSNAP2 GRID2IP CLASP2 HR SLC26A3 HRH3 ABCA13 PALLD UBR7 MEDAG FAM228B RGS7BP GFRA4 CTNNB1 SMAD1 OCIAD2 MED17 RBM6 CXorf65
PLEKHM2 PRKCH DCAKD TRMT10B TRNP1 TMEM163 EPC1 REG1B HSPH1 TINF2 ARHGAP44 ATRX BCOR R3HCC1L RANBP6 TIPARP ANAPC1 TAF2 XYLT2 CIT ATP6AP2 GRIN2B GRB14 TSPAN4 NGRN
EFNA4 HMMR KLHDC9 NUDT19 MPHOSPH9 FSAF1 DPP9 SLCO2A1 CBX4 DEFB116 ATG4A TNC RNF145 SLC1A5 FDXR GNGT2 ADAM15 TSSK1B LYPLA2 MCCC2 CPA2 PNPLA3 SPOCK3 ARSJ PAXX
DEPDC1B TEDC2 EPN3 YBEY PRC1 NDUFS4 DUSP12 TLN2 ZFAND6 KCTD21 BHLHE23 MORN5 NOG CLMB LAMP2 SLC66A2 CDC42SE1 ADAMTS14 IFI16 SOX21 PLEKHD1 TRPM2 UNC119B HDAC5 MGST2
GCDH TRADD IL18R1 RAI1 LRRC7 WDR5 CAMK1D ATF4 UTP11 ARF4 WNT3 OR6N1 SPATA21 SPNS3 APIP ADRB1 GPCPD1 TMEM102 FGD3 TBC1D22A TMEM41A UBE2G1 ABCC5 YEATS2 SYT8
RWDD3 SLC36A2 PGK1 PEPD RCSD1 ZNF513 CLMP NMNAT2 COQ9 ZNF189 SLITRK3 SLFN12L DUSP22 FMN1 CHFR SOX17 CPE PHYH DDX41 TMEM169 CTSF PRPF8 MALSU1 CD47 ZIC5
VAC14 DNAAF19 RBMS1 GALK2 STAR ARHGEF2 BUD23 RIMS2 NCF1 EFNB1 PTPN2 LAMA5 PDE7B SLC25A40 PHTF1 CST8 MRPS16 RGP1 FHIP2B FZD10 NHERF1 GPR107 ZNF235 SNX24 SEPTIN7
PHACTR2 C6orf120 TMEM82 SLC66A1 CORO1B IMPA1 PAQR8 BTBD6 POLRMT PIK3R2 FAM91A1 DAGLA CSE1L UCHL1 WDR37 XPNPEP2 COXFA4L2 SELE KNDC1 HDAC9 CHST11 TCEAL7 SHOX2 PKP2 RNF220
TIMM23 PRODH2 CCDC121 GDNF TAF1 SEPTIN10 ATG9A PTPRJ DHX33 SRGAP1 PRDX5 CLEC16A TDP1 BICDL1 FN3K ZRANB1 GAST SPICE1 MRGBP BPIFB3 MAN1A2 REPS2 PPP3CC AKAP13 PREP
CACNG2 UCN RENBP FEN1 SLC25A26 CDK16 RELCH CDKN1B RBMX SYTL3 KCNA6 NUDT1 DUSP2 LTB SNAP23 SOCS2 WDR44 FNDC4 SPATS1 TRAPPC3 MRGPRX1 PIAS4 HERPUD1 RAP1GAP RCAN2
SENP1 LONP1 DIO2 RAD52 GRK5 NR2F1 OXSR1 NSMCE4A LHPP C1QTNF12 KCNC1 GOT2 KCNJ12 SCAMP2 KCND3 ARCN1 STUM MS4A2 ANKRD27 SNX29 RAB11A LAPTM4A FUNDC2 RPF1 GPC1
TUBGCP5 INPP4A SLC45A1 CACNB4 CDK12 FERD3L TANC1 FAM89A NSUN5 PPP4R1 BCL7C ZNF638 ZFYVE1 TBXT FSCN1 PPM1L PRDM15 EDIL3 GPR4 PMVK KCNA4 AKR1E2 GRM4 DNAJC15 AFG1L
MIER1 DAPK1 VCF1 NCDN DCUN1D3 HILPDA TRIM39 KRT79 SPA17 PPM1B APH1A AP5B1 LPCAT4 OR51I1 ZBTB38 ERC1 ZAP70 COG2 NAV2 RANBP9 TAB2 ZGRF1 CAPRIN1 MLYCD TESMIN
MMP23B GZMA THY1 GTSF1 STAG2 BRAT1 MSRB1 EME1 CLRN1 FGF12 TBK1 LSM11 TMC5 PLCH2 SELENOW HS6ST1 OSBPL3 CLCA2 ENTREP1 PRKCG WDR5B NAA40 MLLT3 XAF1 ZSWIM2
IRX4 CTRC DUSP19 SLC22A2 KANSL3 PFN3 NTMT1 STOML3

Low expression (550):
PPP1R3B, RPS12, RGS10, ERP29, PRR9, ANTXR1, RHBDF1, RELN, CNR1, PABPC4, FXYD6, PAX9, ASPHD2, CTSS, VANGL2, GK, EPB41L1, ACRV1, ESYT3, CROCC, UGT3A1, RADIL, ARHGAP33, PARM1, ACTR3,
SSH2, CCS, RAPGEF4, SRGAP3, FREM2, STOM, PENK, STXBP5L, INSL5, TMEM117, AKR1B1, NSMCE1, CADPS2, NDST4, NGEF, ERAP1, GREB1L, ARHGAP26, UTRN, CYGB, SSBP2, ATP8A1, PRMT2, FAM124B, SERP1,
GIPC2, TMEM109, NDUFAF2, GLG1, NTN1, ADAM33, EML5, RHOQ, PGRMC1, HOXA6, CCR8, FOSL1, TRAPPC3L, BOC, TAP2, SERPINI1, SYN3, IFIT1, GOLGA7B, STX1B, CHMP2A, SPATA13, TNFSF15, GUCY2C, PGRMC2,
GCNT2, CRIPTO, CBLC, LHX4, LAIR1, UNG, SLC9B2, CRH, PID1, SSBP3, COL6A1, CMTM7, DLG1, FGD6, DDIT4L, EID2B, IDS, TRPC5, TSN, MAP2K1, IQSEC3, IDO1, EBF1, GPR85, WBP2NL,
XKR8, TTLL4, RCOR2, PNMA8B, LYSMD3, IL1RAPL2, PRPF38B, PSD, PPM1D, GARIN5A, GTF2H2, RYR2, PCSK1N, PCGF5, ENGASE, CLEC1B, ZBTB49, TMEM44, TMEM217, CDKN2C, WDR25, TRIQK, C9orf43, CRACR2A, LRRC34,
PLA1A, GMDS, CCDC83, SYCE1, CADM1, NSDHL, PIK3C2A, DOC2A, B3GALT1, ATP6V0A4, AFDN, RIMKLB, SUPT6H, HEATR5A, GABRG1, ARG1, PTGR1, ADAM2, MLC1, ENSA, ZNF623, TTLL3, NNMT, KPLCE, C1orf21,
ZNF275, PEG10, SLC5A3, HCN1, PHC2, CPA1, KCNC4, SH2D1B, MACO1, PPP1R9A, WASHC1, NUCB1, LNPEP, ERBB4, MYOZ1, CD84, SORL1, TOMM70, PCDHB3, PFKFB3, CD79A, ARHGDIG, ANKFN1, PHYHIPL, IGLON5,
LMAN2L, HM13, MAN1A1, ADD2, EDDM3B, SCG3, SYN2, STAT4, CYB561A3, HEMGN, DET1, RWDD2A, B4GALT6, LOC728392, SUOX, IGFBPL1, ERCC6L, NDNF, GALNT2, FAM184A, DUSP29, SNX5, PRR23A, FDFT1, PDIA6,
NYNRIN, NEU2, GRXCR2, CDH18, KCNT1, SFRP1, GORASP1, FXYD1, METTL3, RPS7, ALG9, RHBDL3, RPS10, SH2D7, C12orf43, BPIFA3, PKIG, PIK3IP1, GHR, HTR2B, OS9, ZDBF2, XCR1, ALCAM, ZNF711,
HSPA14, C8orf58, CMIP, RSBN1L, RPN1, DNAJC9, OTOF, MINDY4, ACTL6B, MEST, COL9A2, NPFF, SGCG, ABHD11, CLCC1, ULBP1, TMEM45B, HEATR6, ISY1-RAB43, DCBLD1, CACNA1E, AURKAIP1, PPP1R7, NIPAL1, RIDA,
IGF1, ANKRD6, GAD1, RNF139, RPS27A, CRHR1, RPAP1, ASPM, SLC47A1, AP3B1, SYT17, NUP210, GAD2, TMEM50A, ECEL1, FBN1, GFUS, KCNV2, SLC22A17, ABHD14A, PTPRU, TTC16, PGC, CSHL1, SLC32A1,
LIG4, FBXL19, LRRC58, ATF3, PCDHA2, SLC22A25, C1orf115, STK40, SKAP1, RAB3B, MAST2, COL6A2, USP50, RPL37A, S100A10, ITFG1, CNRIP1, UBR1, MKRN1, ZG16, RFTN1, BMPR2, ACAT2, SDC2, GGA2,
DAB1, GPM6A, ICAM1, SLC35D1, CD36, PIGF, ANKAR, ZMIZ1, KCNA3, PROK2, SCARB1, LTC4S, SLC7A5, TFAP2E, SOCS5, SLC26A8, GRM8, SAMSN1, FTH1, PIGV, S100A8, MMP8, ADCYAP1R1, CYTL1, CASTOR2,
TMEM91, DGKD, GMFB, INSRR, NBEAL2, WASF1, SGSM2, PEX11B, ADGRL2, VPS26B, TRIM66, CELF4, MIA, DNAAF6, NCAM2, GEMIN4, HSCB, ARFIP1, INTS8, TLE1, TFAP2B, CCN4, GRXCR1, AGPAT4, SOAT2,
TRERF1, SF3A1, MORC1, DGKB, CLDN4, DNAJC17, SNRNP27, BRD8, ARNT2, RNF144A, TMED4, PRKACB, CFAP36, GTF2A2, SH3PXD2A, RAMP2, NUP93, XBP1, MAST3, SLC44A4, DMBX1, TADA2A, PLD3, RNASE2, PDE4B,
FADS2, MSH4, PCGF1, TCFL5, RPL5, CLDN6, MTHFD2, DNAH1, PJA1, PDCD1LG2, AQR, DBT, MBOAT7, SLC37A1, CPLANE1, FASN, PMEPA1, IL2RA, CELSR3, PIGP, FGF6, ZMYM3, TESK1, FER1L5, LGALS9B,
LIMS1, DRC10, NLGN2, C1QTNF3, ZEB2, TERB2, CDC7, STX19, FADS1, MFSD6, CLIP4, TAC1, GAL, KRT80, UMOD, HYAL2, NEGR1, TMEM255B, GBP2, MYCBP, BTRC, RPS19, SLC67A2, ZMAT2, KCNG1,
TLR9, LYSET, USB1, SCG2, FASTKD4, TMEM219, SCAMP4, MRPS6, PLEKHF2, STAC2, MTSS2, PLAAT5, XXYLT1, PRXL2B, VIT, ATP2B4, STARD3NL, GABRA6, EPPIN, ASB9, SQLE, FAM216B, SLC9A6, SMAP2, TENT5D,
FOSL2, FOXD1, ALDH2, ZNF496, BTG1, DOK1, AP3S2, URGCP, CMC2, AARSD1, HOXC5, PFKFB4, RALYL, MAP4K1, PRSS42P, LCTL, NEURL1, SORCS1, IQCB1, PLET1, ACTN1, KRT34, FHL1, YIPF7, PRDM14,
FHAD1, CYP2C8, CHD5, APLP1, CLEC4G, SLC8B1, PFN2, CTDSPL, PDP2, MPEG1, USP18, ABI2, LAYN, OPHN1, RCAN1, OR4M1, ALDH1B1, GRIK3, LEFTY2, SLC6A15, GATA4, OMG, HAT1, REX1BD, HAP1,
C1GALT1, LDLRAD4, FBXO10, RPP21, GNRH1, RCN1, SLC24A4, RSU1, TTC3, ADCY2, GABRG2, RPRM, DIP2C, MCHR1, ATP1A1, ORMDL3, CBX2, KHSRP, LRPAP1, MRGPRX3, ALS2, GSTM1, CRTAC1, TMEM52, TSPYL5,
MINAR2, DNAJB12, EEF1D, REV3L, MAP2K2, COL5A2, CHST6, SHH, RPSA, VAV2, PTPRK, BLTP3A, ROGDI, ZNF518A, ELFN1, SRMS, CD5L, SYT10, ROBO2, CSK, LRRK2, GLDN, PSMD1, PMCH, ZNF474
